# hsa-miR-1469

Organism: Homo sapiens
Source: Harmonizome dataset TargetScan Predicted Nonconserved microRNA Targets
Set type: microRNA
Association: target gene-microRNA associations predicted using nonconserved miRNA seed sequences
Measurement: association by computational motif search

microRNA 1469. microRNAs (miRNAs) are short (20-24 nt) non-coding RNAs that are involved in post-transcriptional regulation of gene expression in multicellular organisms by affecting both the stability and translation of mRNAs. miRNAs are transcribed by RNA polymerase II as part of capped and polyadenylated primary transcripts (pri-miRNAs) that can be either protein-coding or non-coding. The primary transcript is cleaved by the Drosha ribonuclease III enzyme to produce an approximately 70-nt stem-loop precursor miRNA (pre-miRNA), which is further cleaved by the cytoplasmic Dicer ribonuclease to generate the mature miRNA and antisense miRNA star (miRNA*) products. The mature miRNA is incorporated into a RNA-induced silencing complex (RISC), which recognizes target mRNAs through imperfect base pairing with the miRNA and most commonly results in translational inhibition or destabilization of the target mRNA. The RefSeq represents the predicted microRNA stem-loop. [provided by RefSeq, Sep 2009] (NCBI Entrez Gene Database, 100302258)

Genes (16):
FEZF2 CAPN1 INHBB PLAC4 E2F7 WASF2 IFI6 TBX1 INPP5D SIPA1L2 TMEM203 FAAH VPREB1 STAT5A PIP5K1C ADARB2

Link: http://www.targetscan.org/cgi-bin/targetscan/vert_70/targetscan.cgi?mirg=hsa-miR-1469
